# regulation of type II interferon-mediated signaling pathway

Organism: Rattus norvegicus
Source: Gene Ontology annotations
Aspect: biological process
Evidence codes: IBA biological aspect of ancestor; IEA electronic annotation; ISO sequence orthology

Any process that modulates the rate, frequency or extent of an interferon-gamma-mediated signaling pathway.

Genes annotated directly (3):
- Parp14 (poly (ADP-ribose) polymerase family, member 14): involved in, IEA
- Cdc37 (cell division cycle 37, HSP90 cochaperone): acts upstream of or within, ISO | involved in, IBA
- Parp9 (poly (ADP-ribose) polymerase family, member 9): involved in, IEA

Further genes annotated to more specific terms (10):
Irgm Hpx Pparg Med1 Txk Dnaja3 Ptpn2 Nlrc5 Otop1 Arg1

Identifier: GO:0060334
Synonyms: regulation of immune interferon signaling pathway; regulation of interferon-gamma-mediated signaling pathway; regulation of interferon-gamma-mediated signalling pathway
Parent terms: is a regulation of cytokine-mediated signaling pathway; is a regulation of response to type II interferon
Regulates: regulates type II interferon-mediated signaling pathway
Child terms with annotated genes: positive regulation of type II interferon-mediated signaling pathway (6); negative regulation of type II interferon-mediated signaling pathway (6)
